Polymorphonuclear myeloid-derived suppressor(PMN-MDSC) cell, Peripheral blood
Homo sapiens, CellMarker 2.0

Papers: Immune Response in Severe and Non-Severe Coronavirus Disease 2019 (COVID-26) Infection: A Mechanistic Landscape. Frontiers in immunology 2021 (PMID 34721400)
Tissue: Peripheral blood
Condition: normal

Marker genes (8):
- S100A9 (S100 calcium binding protein A9): experiment (PMID 34721400)
- OLR1 (oxidized low density lipoprotein receptor 1): reported as LOX1; experiment (PMID 34721400)
- LCN2 (lipocalin 2): experiment (PMID 34721400)
- ITGAM (integrin subunit alpha M): experiment (PMID 34721400)
- ARG1 (arginase 1): experiment (PMID 34721400)
- CAMP (cathelicidin antimicrobial peptide): experiment (PMID 34721400)
- MMP8 (matrix metallopeptidase 8): experiment (PMID 34721400)
- S100A8 (S100 calcium binding protein A8): experiment (PMID 34721400)
